# UDP-N-acetylgalactosamine transmembrane transport

Organism: Gallus gallus
Source: Gene Ontology annotations
Aspect: biological process
Evidence codes: IEA electronic annotation

The directed movement of UDP-N-acetylgalactosamine into, out of or within a cell, or between cells, by means of some agent such as a transporter or pore. UDP-N-acetylgalactosamine is a substance composed of N-acetylgalactosamine, a common structural unit of oligosaccharides, in glycosidic linkage with uridine diphosphate.

Genes annotated directly (2):
- SLC35D1 (solute carrier family 35 member D1): involved in, IEA
- A0A8V0XUZ9: involved in, IEA

Identifier: GO:0015789
Parent terms: is a pyrimidine nucleotide-sugar transmembrane transport
